deoxyguanosine kinase activity
Dictyostelium discoideum, Gene Ontology annotations

Catalysis of the reaction: 2'-deoxyguanosine + ATP = ADP + dGMP + 2 H+.

Identifier: GO:0004138
Parent terms: is a deoxynucleoside kinase activity
Aspect: molecular function
Evidence codes: IDA direct assay; IEA electronic annotation

Genes annotated directly (1):
- dgk (deoxyguanosine kinase): enables, IDA PMID:17448496; IEA
